Curated Gene Ontology annotations of one organism
Evidence codes: ISS sequence or structural similarity

phenylalanine ammonia-lyase activity (molecular function, GO:0045548)
- PAL (Phenylalanine ammonia-lyase): enables, ISS

Organism: Bromheadia finlaysoniana
